Organism: Danio rerio
Source: FishEnrichr library GO Biological Process 2018
Set type: genes annotated to a Gene Ontology biological process

Genes (15):
atr, bmp4, dld, fgfr2, gmnn, grk5l, ikzf5, nphp4, odad3, pdx1, rab23, rargb, septin6, sox17, spaw

Gene set: determination of pancreatic left/right asymmetry (GO:0035469)
